actin filament binding
Macaca mulatta, Gene Ontology annotations

Binding to an actin filament, also known as F-actin, a helical filamentous polymer of globular G-actin subunits.

Identifier: GO:0051015
Synonyms: F-actin binding
Parent terms: is a actin binding; is a protein-containing complex binding
Aspect: molecular function
Evidence codes: IBA biological aspect of ancestor; IEA electronic annotation; ISS sequence or structural similarity

Genes annotated directly (8):
- MYH14 (myosin heavy chain 14): enables, IEA; IBA | contributes to, IEA
- ACTR3 (actin related protein 3): contributes to, IBA; IEA
- ACTR2 (actin related protein 2): contributes to, IBA; IEA
- AIF1 (allograft inflammatory factor 1): enables, IEA; IBA; ISS
- SLC6A4 (solute carrier family 6 member 4): enables, ISS
- ARPC3 (actin related protein 2/3 complex subunit 3): contributes to, IBA
- GAS2L2 (growth arrest specific 2 like 2): enables, IBA; ISS
- A0A1D5QYU5: contributes to, IBA

Genes annotated directly: enables, IBA; IEA (38):
ABITRAM, ACTN2, ACTN4, ADD2, AVIL, CORO1A, CTNNA2, DSTN, ERMN, ESPNL, FLII, FMNL1, FSCN2, FSCN3, HIP1, HIP1R, ITPRID2, KPTN, LASP1, LCP1, MARCKS, MYH13, MYH15, MYH3, MYH4,
MYH7B, MYO18A, PLS1, SCIN, SHROOM4, SPTB, SPTBN5, SYNE3, TMEM201, TRIOBP, TULP1, VILL, XIRP2

Genes annotated directly: enables, IBA (63):
- A0A5F8APT4
- ABLIM1 (actin binding LIM protein 1)
- ABLIM2 (actin binding LIM protein family member 2)
- ABLIM3 (actin binding LIM protein family member 3)
- ADD1 (adducin 1)
- ADD3 (adducin 3)
- AIF1L (allograft inflammatory factor 1 like)
- CAPZA1 (capping actin protein of muscle Z-line subunit alpha 1)
- CAPZA2 (capping actin protein of muscle Z-line subunit alpha 2)
- CAPZA3 (capping actin protein of muscle Z-line subunit alpha 3)
- CAPZB (capping actin protein of muscle Z-line subunit beta)
- CFL2 (cofilin 2)
- CLMN (calmin)
- CNN1 (calponin 1)
- CNN2 (calponin 2)
- CNN3 (calponin 3)
- CORO2A (coronin 2A)
- CORO2B (coronin 2B)
- CORO6 (coronin 6)
- CORO7 (coronin 7)
- COTL1 (coactosin like F-actin binding protein 1)
- CTTN (cortactin)
- DBN1 (drebrin 1)
- DMTN (dematin actin binding protein)
- EHBP1 (EH domain binding protein 1)
- EHBP1L1 (EH domain binding protein 1 like 1)
- ESPN (espin)
- F6PM91
- FHOD1 (formin homology 2 domain containing 1)
- FHOD3 (formin homology 2 domain containing 3)
- FMNL2 (formin like 2)
- FMNL3 (formin like 3)
- GAS2 (growth arrest specific 2)
- GAS2L1 (growth arrest specific 2 like 1)
- GAS2L3 (growth arrest specific 2 like 3)
- H9H3N9
- HCLS1 (hematopoietic cell-specific Lyn substrate 1)
- IQGAP1 (IQ motif containing GTPase activating protein 1)
- IQGAP3 (IQ motif containing GTPase activating protein 3)
- LIMD2 (LIM domain containing 2)
- LOC719690
- MARCKSL1 (MARCKS like 1)
- MICAL1 (microtubule associated monooxygenase, calponin and LIM domain containing 1)
- MICALL1 (MICAL like 1)
- MPRIP (myosin phosphatase Rho interacting protein)
- MYO10 (myosin X)
- MYO18B (myosin XVIIIB)
- MYO9A (myosin IXA)
- PPP1R9A (protein phosphatase 1 regulatory subunit 9A)
- PPP1R9B (protein phosphatase 1 regulatory subunit 9B)
- SAMD14 (sterile alpha motif domain containing 14)
- SPTA1 (spectrin alpha, erythrocytic 1)
- SPTAN1 (spectrin alpha, non-erythrocytic 1)
- TAGLN2 (transgelin 2)
- TAGLN3 (transgelin 3)
- TLR9 (toll like receptor 9)
- TPM1 (tropomyosin 1)
- TPM2 (tropomyosin 2)
- TPM3 (tropomyosin 3)
- TPM4 (tropomyosin 4)
- TWF1 (twinfilin actin binding protein 1)
- UBE2D4 (ubiquitin conjugating enzyme E2 D4)
- WDR1 (WD repeat domain 1)

Genes annotated directly: enables, IEA; IBA (23):
- MYH10 (myosin heavy chain 10)
- SHROOM3 (shroom family member 3)
- CORO1B (coronin 1B)
- LOC695267 (supervillin)
- ACTN3 (actinin alpha 3)
- SHROOM2 (shroom family member 2)
- VIL1 (villin 1)
- CAPG (capping actin protein, gelsolin like)
- NEBL (nebulette)
- POF1B (POF1B actin binding protein)
- GSN (gelsolin)
- SPTBN2 (spectrin beta, non-erythrocytic 2)
- ACTN1 (actinin alpha 1)
- CTNNA3 (catenin alpha 3)
- IQGAP2 (IQ motif containing GTPase activating protein 2)
- MYH9 (myosin heavy chain 9)
- SHROOM1 (shroom family member 1)
- NRAP (nebulin related anchoring protein)
- FSCN1 (fascin actin-bundling protein 1)
- CORO1C (coronin 1C)
- CTNNA1 (catenin alpha 1)
- SPTBN1 (spectrin beta, non-erythrocytic 1)
- MYH11 (myosin heavy chain 11)

Genes annotated directly: enables, IEA (46):
TLN2 FLNC MYH1 A0A5F7ZUN3 MYH6 CDK5R1 FERMT2 MYO1E VCL AJUBA MAP1S NEXN PHPT1 FLNA CERS5 LUZP1 BLOC1S6 CD2AP PANX1 EZR CACNB2 MYO7A FERMT1 FLNB ANTXR1
EFHD2 MISP PKNOX2 CAMSAP3 MYL4 PLS3 RCSD1 ARHGAP27 MYO1A EGFR TLN1 MYO1B MYO6 GJB6 TNNC1 BIN1 TTN CTNNAL1 PLEC KBTBD13 ABL1
